# cartilage disease

Organism: Danio rerio
Source: Alliance of Genome Resources disease annotations
Further genes annotated only to more specific terms: 303
Evidence codes: IEA electronic annotation

A connective tissue disease that is located in cartilage.

Associated genes (2):
- bmp4 (bone morphogenetic protein 4): implicated via orthology, IEA based on BMP4 (Hsa)
- mmp30 (matrix metallopeptidase 30): marker via orthology, IEA based on Mmp3 (Rno)

Identifier: DOID:1222
Synonyms: cartilage diseases; cartilage disorder; chondropathy
Parent terms: is a musculoskeletal system disease; is a connective tissue disease
Child terms with annotated genes: Tietze's syndrome (2); osteochondrodysplasia (303)
